Organism: Rattus norvegicus
Source: Gene Ontology annotations
Aspect: biological process
Evidence codes: IBA biological aspect of ancestor; IEA electronic annotation; IMP mutant phenotype; ISO sequence orthology

Genes annotated directly (13):
- Adgrb2 (adhesion G protein-coupled receptor B2): involved in, IEA; ISO
- Dyrk1a (dual specificity tyrosine phosphorylation regulated kinase 1A): involved in, IMP PMID:21273244
- Nfam1 (NFAT activating protein with ITAM motif 1): involved in, IBA; IEA; ISO
- Nfatc3 (nuclear factor of activated T-cells 3): acts upstream of or within, ISO | involved in, IBA
- Nfatc1 (nuclear factor of activated T-cells 1): acts upstream of or within, ISO | involved in, ISO
- Nfat5 (nuclear factor of activated T-cells 5): involved in, IBA
- Ppp3r1 (protein phosphatase 3, regulatory subunit B, alpha): involved in, IBA
- Ppp3ca (protein phosphatase 3 catalytic subunit alpha): acts upstream of or within, ISO | involved in, IBA; ISO
- Nfatc4 (nuclear factor of activated T-cells 4): acts upstream of or within, ISO | involved in, IBA
- Nfatc2 (nuclear factor of activated T-cells 2): acts upstream of or within, ISO | involved in, IBA
- Rcan1 (regulator of calcineurin 1): acts upstream of or within, ISO
- Rcan2 (regulator of calcineurin 2): acts upstream of or within, ISO
- Tprg1l (tumor protein p63 regulated 1-like): acts upstream of or within, ISO

Genes annotated directly: involved in, ISO (4):
Ppp3cc, Akap5, Ppp3cb, Orai1

GO term: calcineurin-NFAT signaling cascade
Any intracellular signal transduction in which the signal is passed on within the cell by activation of a member of the NFAT protein family as a consequence of NFAT dephosphorylation by Ca(2+)-activated calcineurin. The cascade begins with calcium-dependent activation of the phosphatase calcineurin. Calcineurin dephosphorylates multiple phosphoserine residues on NFAT, resulting in the translocation of NFAT to the nucleus. The cascade ends with regulation of transcription by NFAT. The calcineurin-NFAT cascade lies downstream of many cell surface receptors, including G protein-coupled receptors (GPCRs) and receptor tyrosine kinases (RTKs) that signal to mobilize calcium ions (Ca2+).
Identifier: GO:0033173
Parent terms: is a calcineurin-mediated signaling
